Set: p2ry1
Organism: Homo sapiens
Source: Harmonizome dataset GeneRIF Biological Term Annotations
Set type: biological term
Association: gene-biological term associations from literature-supported statements describing functions of genes
Measurement: association by literature curation
purinergic receptor P2Y, G-protein coupled, 1. The product of this gene belongs to the family of G-protein coupled receptors. This family has several receptor subtypes with different pharmacological selectivity, which overlaps in some cases, for various adenosine and uridine nucleotides. This receptor functions as a receptor for extracellular ATP and ADP. In platelets binding to ADP leads to mobilization of intracellular calcium ions via activation of phospholipase C, a change in platelet shape, and probably to platelet aggregation. [provided by RefSeq, Jul 2008] (NCBI Entrez Gene Database, 5028)

Genes (5):
ITGA2 GP1BA P2RY1 SSTR2 P2RY12
